Transcription factor: RAX (retina and anterior neural fold homeobox)
Species: Homo sapiens
Database: ChEA3 tissue library, pancreas
Content: genes co-expressed with the factor in samples of this tissue

Co-expressed genes (300):
CLUHP5, DNAJB8, RP11-775L16.1, ZIC4, CHAT, LRTM2, TBC1D28, SPPL2C, CT476828.20, ROCK1P1, DMRTB1, PPP1R26P3, USP17L23, DNM1P34, USP17L2, CICP20, SLC7A15P, GOLGA8F, RP13-580B18.2, DUX4L34, UROC1, DLGAP2, RP11-432M8.5, SPATA31E1, RP11-536C10.21,
RP11-548K12.5, AC105342.1, AC009299.4, TCP10L3, MAPK9, RP11-554D14.1, SPATA31E2P, RP11-726G1.1, CT476828.21, CT476828.5, DUX4L45, DUX4L26, LMAN1L, VSX2, OTOG, RP11-285M22.2, REXO1L6P, TBC1D29P, GJA8, DNM1P51, SLC22A12, CETN1, FAM27E3, RP11-395L14.13, ARL10,
SUCLG2P4, REXO1L1P, OR2W5, RP11-822E23.6, DUX4L17, AC008132.13, RP11-546B8.6, LELP1, CDH8, CAPS2, AC127383.1, KCNT1, ANTXRL, MROH4P, GADL1, RP11-12A20.6, ADAM6, MED9, CYP11B2, SIGLEC21P, GAPDHP53, DNAH11, MYOD1, HCG4P8, SHANK1,
GTF2IP13, NEGR1, SLC6A6P1, RP11-10O17.1, SLC14A2, FRMPD2, SHC4, CICP24, KLF8, FEM1AP3, BX004987.1, SPATA31A3, CKBP1, CYB5R4, AZGP1P1, PLA2G2F, SERPINA13P, CLUHP4, TTC34, MED15P7, SPATA31D4, COL20A1, ERVW-1, SLCO1A2, OR11A1,
USP17L9P, LRRTM4, SLC20A1P2, FAM90A2P, NTRK3, OR2T3, MOXD2P, RP3-359N14.1, EPS15P1, KRT71, ZAN, USP6, ABCD1P2, FGF13, CICP11, TBC1D3P5, POM121L3P, ADAMTS7P3, SIGLEC29P, KIAA2012, ALOX15P2, DUX4L19, FAM90A12, SLC29A4P2, RP11-104C4.2,
OR2T5, FKRP, PATE2, MYO5BP3, OR4D6, RP11-402K9.1, GRAMD4P1, CYB5R5, PATE4, RP11-583F24.3, APOL4, PRNT, OR5D15P, CCDC125, PRAMEF30P, CECR7, TEKTL1, DUX4L16, SLC6A10P, CLEC18A, CHRNA4, ZNF646P1, RILPL2, CDH16, CLEC18C,
AKR1B15, CICP8, ACSM5P1, RP11-232A1.2, AC008072.1, NPAP1P4, C12orf60, LPA, ADH4, AL023806.1, NUP210P1, KYNU, ABCB10P1, LILRB5, USP17L7, CABP2, CCDC144NL, UBQLN3, MS4A4E, HTR3D, KLRD1, DUX4, CH507-254M2.6, ADAMTS7P1, TTC7B,
RIMBP3, RP11-766F14.2, CNN2P7, STK33, RP11-69H7.2, PCARE, S1PR3, RGR, MYORG, TUBB8, ABCG4, DUX4L46, WDR31, CHP2, KRT28, ZNF562, TLR12P, CFAP92, TPH2, PCDHA4, BPIFA3, KRT3, SLC22A25, ALG11, HLA-L,
FAM182B, SRRM4, SLC22A20P, ZNF200, C4BPB, KLK3, ZNF670-ZNF695, FP325317.1, DRC11L, AMDHD1, ACTL7B, RP5-1063M23.3, PCSK5, WDR89, GRIN2B, NOBOX, RP11-989E6.11, CICP13, FAM90A10, RP5-1000K24.2, TOGARAM2, TUBB8P5, OR10U1P, CYP4A11, SMAD2,
MED15P1, ZC3H11D, SPATA31B1P, SNRPCP18, LINC02898, KCNB1, RP11-613E4.5, PRDM13, KLHL33, FAM90A28P, AE000660.4, PPY2P, POU2AF1, KRT76, DMRTC2, TTC24, RP11-19P22.7, OR7E94P, CTBP2P3, KNCN, SPATA31A7, KCNV1, GOLGA8R, KIN, IGFL4,
ANKRD20A19P, MCF2L2, RP11-358N4.3, FAM90A24, ZNF470, LECT2, SPMIP8, FYB2, MFRP, HNRNPA1P54, GALR1, WTIP, AC005034.2, HTRA4, NKAIN1P1, RP11-452D2.2, MYH13, SFTPB, RP11-794P6.2, SLC2A5, TBC1D3P2, BCRP2, C4orf50, KCNA1, FOXD4L5,
MYO15A, SPATA31D5P, TEX9, ANKLE1, C16orf78, C16orf96, FAM166AP6, RP11-169L17.3, TBC1D3P6, HTR5A, BBS5, TPCN2, ACSM2A, GOT1L1, OPN1LW, DYNAP, PRB4, B4GALNT2, RP11-763B22.7, USP17L15, FAM169BP, CSPG4P10, RP11-583F24.4, KIR3DX1, PLCG2
